# acylglycerol biosynthetic process

Organism: Rattus norvegicus
Source: Gene Ontology annotations
Aspect: biological process
Evidence codes: ISO sequence orthology

The chemical reactions and pathways resulting in the formation of acylglycerol, any mono-, di- or triester of glycerol with (one or more) fatty acids.

Genes annotated directly (1):
- Fabp1 (fatty acid binding protein 1): acts upstream of or within, ISO

Further genes annotated to more specific terms (29):
Lpgat1, Fabp2, Pnpla3, Pla2g4a, Gpat2, Dgat2l6, Scp2, Agpat2, Tmem68, Lpl, Mogat1, Agmo, Acsl1, Mogat2, Pla2g15, Pnpla2, Dgat2, Dgat1, Gk, Acsl6, Gpat4, Mogat3, Gpat3, Lpin2, Awat2,
Lpin1, Plce1, Acsl4, Gpam

Identifier: GO:0046463
Synonyms: acylglycerol anabolism; acylglycerol biosynthesis; acylglycerol formation; acylglycerol synthesis
Parent terms: is a acylglycerol metabolic process; is a glycerolipid biosynthetic process; is a neutral lipid biosynthetic process
Child terms with annotated genes: monoacylglycerol biosynthetic process (7); diacylglycerol biosynthetic process (7); triglyceride biosynthetic process (24)
